GO term: regulation of translational initiation
Species: Xenopus laevis
Database: Gene Ontology annotations
Description: Any process that modulates the frequency, rate or extent of translational initiation.
Identifier: GO:0006446
Parent terms: is a regulation of translation
Regulates: regulates translational initiation
Child terms with annotated genes: regulation of translational initiation in response to stress (1); negative regulation of translational initiation (10); positive regulation of translational initiation (2); regulation of cytoplasmic translational initiation (1); regulation of translational initiation by tRNA modification (1)
Aspect: biological process
Evidence codes: IEA electronic annotation; ISS sequence or structural similarity

Genes annotated directly (4):
- bzw1.L (basic leucine zipper and W2 domains 1 L homeolog): acts upstream of or within, ISS; IEA
- eif3b.L (eukaryotic translation initiation factor 3 subunit B L homeolog): acts upstream of or within, ISS
- klhl25.L (kelch like family member 25 L homeolog): acts upstream of or within, ISS
- ncbp2.L (nuclear cap binding protein subunit 2 L homeolog): acts upstream of or within, ISS

Genes annotated directly: acts upstream of or within, IEA (5):
- bzw1.S (basic leucine zipper and W2 domains 1 S homeolog)
- eif3k.L (eukaryotic translation initiation factor 3 subunit K L homeolog)
- eif3k.S (eukaryotic translation initiation factor 3 subunit K S homeolog)
- eif4g2.S (eukaryotic translation initiation factor 4 gamma, 2 S homeolog)
- rwdd3.L (RWD domain containing 3 L homeolog)

Further genes annotated to more specific terms (14):
ago2.L, ago2.S, alkbh1.L, dazl.L, dhx29.L, eif2s1.S, eif4ebp2.L, eif4ebp2.S, fmr1.L, fmr1.S, impact.L, paip2b.L, paip2b.S, tpr.S
